Gene list: High-grade hypermetropia
Species: Homo sapiens
Database: Enrichr library DisGeNET
Set type: genes associated with a disease
Resource: https://www.disgenet.org

Genes (35):
- BAZ1B (bromodomain adjacent to zinc finger domain 1B)
- CDH23 (cadherin related 23)
- CEP78 (centrosomal protein 78)
- CIB2 (calcium and integrin binding family member 2)
- CLIP2 (CAP-Gly domain containing linker protein 2)
- CLRN1 (clarin 1)
- CRB1 (crumbs cell polarity complex component 1)
- CSTA (cystatin A)
- ELN (elastin)
- GABRD (gamma-aminobutyric acid type A receptor subunit delta)
- GJA1 (gap junction protein alpha 1)
- GTF2I (general transcription factor IIi)
- GTF2IRD1 (GTF2I repeat domain containing 1)
- HARS1 (histidyl-tRNA synthetase 1)
- KCNAB2 (potassium voltage-gated channel subfamily A regulatory beta subunit 2)
- LIMK1 (LIM domain kinase 1)
- MFRP (membrane frizzled-related protein)
- MT-TS2 (mitochondrially encoded tRNA serine 2 (AGU/C))
- MYO7A (myosin VIIA)
- PCDH15 (protocadherin related 15)
- PCYT1A (phosphate cytidylyltransferase 1A, choline)
- PRDM16 (PR/SET domain 16)
- PRSS56 (serine protease 56)
- RAI1 (retinoic acid induced 1)
- RERE (arginine-glutamic acid dipeptide repeats)
- RFC2 (replication factor C subunit 2)
- RMRP (RNA component of mitochondrial RNA processing endoribonuclease)
- RPGRIP1 (RPGR interacting protein 1)
- SKI (SKI proto-oncogene)
- SMAD4 (SMAD family member 4)
- TBL2 (transducin beta like 2)
- TGM5 (transglutaminase 5)
- TMEM98 (transmembrane protein 98)
- USH1C (USH1 protein network component harmonin)
- USH1G (USH1 protein network component sans)
